Disease: Childhood-onset Neurodegeneration with Ataxia, Tremor, Optic Atrophy, and Cognitive Decline
Species: Homo sapiens
Database: Rat Genome Database disease ontology annotations
Description: An autosomal recessive progressive disorder with onset of symptoms in the first decade.
Identifier: DOID:9002043
Synonyms: CONATOC; SLC44A1-RELATED DISORDER
Parent terms: is a neurodegenerative disease; is a optic atrophy; is a Tremor; is a Ataxia
Evidence codes: IAGP association of genotype and phenotype

Genes annotated directly (1):
- SLC44A1 (solute carrier family 44 member 1): IAGP from ClinVar; IAGP from OMIM; IAGP from ClinVar PMID:25741868; 1 more
